RIG-I signaling pathway
Homo sapiens, Harmonizome dataset GO Biological Process Annotations 2023

Any series of molecular signals generated as a consequence of the cytoplasmic pattern recognition receptor (PRR) RIG-1 (also known as DDX58) binding to viral RNA. RIG-I detects RNA synthesized during active viral replication and triggers a signaling pathway to protect the host against viral infection, for example by inducing the expression of antiviral cytokines. (Gene Ontology, GO_0039529)

Link: http://amigo.geneontology.org/amigo/term/GO_0039529
Set type: biological process
Association: gene-biological process associations from curated gene annotations
Measurement: association by literature curation

Genes (7):
CLPB, OAS3, PHB1, PHB2, RIGI, RNF135, TRIM25
